Relations of Homo sapiens HDGFL3 in curated interaction databases, through Pathway Commons

HDGFL3 interacts with ASAP1 (BioGRID) [PMID 35831314]; BAZ2B (IntAct/BioGRID) [PMID 28514442, 33961781]; BRD3 (BioGRID) [PMID 30554943]; BSCL2 (IntAct/BioGRID) [PMID 26186194, 28514442]; CDK17 (IntAct/BioGRID) [PMID 28514442]; CDKL5 (IntAct/BioGRID) [PMID 28514442]; CPXCR1 (BioGRID) [PMID 33961781]; CWC27 (BioGRID) [PMID 35831314]; DPF3 (BioGRID) [PMID 26582913]; FAM161A (BioGRID) [PMID 33961781]; GPANK1 (IntAct/BioGRID) [PMID 28514442]; GRB2 (IntAct/BioGRID) [PMID 21706016]; H3-3A (BioGRID) [PMID 36089195]; H3-3B (BioGRID) [PMID 36089195]; H3C1 (BioGRID) [PMID 26912663]; H3C10 (BioGRID) [PMID 26912663]; H3C11 (BioGRID) [PMID 26912663]; H3C12 (BioGRID) [PMID 26912663]; H3C2 (BioGRID) [PMID 26912663]; H3C3 (BioGRID) [PMID 26912663]; H3C4 (BioGRID) [PMID 26912663]; H3C6 (BioGRID) [PMID 26912663]; H3C7 (BioGRID) [PMID 26912663]; H3C8 (BioGRID) [PMID 26912663]; HDGFL2 (BioGRID) [PMID 33961781].
HDGFL3 interacts with LYN (BioGRID) [PMID 23503679]; MAPT (IntAct) [PMID 35063084]; MTERF2 (IntAct/BioGRID) [PMID 26186194, 28514442]; NADSYN1 (BioGRID) [PMID 35831314]; NOD2 (BioGRID) [PMID 33961781]; PARP1 (BioGRID) [PMID 35013556]; RBM42 (BioGRID) [PMID 33961781]; RNF13 (IntAct/BioGRID) [PMID 26186194, 28514442]; SEC23B (BioGRID) [PMID 35831314]; SENP8 (IntAct/BioGRID) [PMID 28514442]; SF3B2 (BioGRID) [PMID 35271311]; SLC30A6 (IntAct/BioGRID) [PMID 26186194, 28514442]; SMURF1 (BIND/HPRD) [PMID 15761153]; SMURF2 (BIND/HPRD) [PMID 15761153]; STAT2 (BioGRID) [PMID 35831314]; TERF2IP (IntAct/BioGRID) [PMID 21044950]; TMEM128 (IntAct/BioGRID) [PMID 28514442]; TPT1 (BioGRID) [PMID 28846114]; TRIM21 (BioGRID) [PMID 35831314]; UPF1 (BioGRID) [PMID 35831314]; VPS37A (BioGRID) [PMID 33961781]; ZIC2 (BioGRID) [PMID 33961781]; ZNF23 (IntAct/BioGRID) [PMID 28514442]; ZNF280A (IntAct/BioGRID) [PMID 28514442]; ZNF384 (BioGRID) [PMID 35831314].
HDGFL3 interacts with ZRANB3 (BioGRID) [PMID 33961781].